chemical compound accumulation: increased (L-histidinol phosphate)
Saccharomyces cerevisiae S288C, Saccharomyces Genome Database phenotype annotations

Parent terms: is a chemical compound accumulation: increased

Genes whose perturbation gives this phenotype (1):
- HIS2 (histidinol-phosphatase): unspecified, classical genetics, due to a defect in histidinol phosphate phosphatase, a step in histidine biosynthesis PMID:14190241
